Disease: small cell carcinoma
Species: Homo sapiens
Database: Rat Genome Database disease ontology annotations
Description: A carcinoma that is an undifferentiated neoplasm composed of primitive-appearing cells.
Identifier: DOID:0050685
Synonyms: oat cell carcinoma; oat cell carcinomas; SCCL; SCLC; SCLC1; small cell carcinomas
Parent terms: is a carcinoma
Child terms with annotated genes: lung small cell carcinoma (87); esophagus small cell carcinoma (1); prostate small cell carcinoma (1)
Evidence codes: EXP inferred from experiment; IAGP association of genotype and phenotype; IDA direct assay; IEP expression pattern; TAS traceable author statement

Genes annotated directly (19):
- BIRC5 (baculoviral IAP repeat containing 5): EXP from CTD PMID:15981204
- CHI3L1 (chitinase 3 like 1): severity, IEP PMID:15541818
- CHRM3 (cholinergic receptor muscarinic 3): IEP PMID:20150622
- CYP2A6 (cytochrome P450 family 2 subfamily A member 6): EXP from CTD PMID:17549345
- IKZF3 (IKAROS family zinc finger 3): IEP PMID:24823637
- IL6 (interleukin 6): disease progression, IEP PMID:20592377
- MTOR (mechanistic target of rapamycin kinase): EXP from CTD PMID:20946520
- NPPA (natriuretic peptide A): EXP from CTD PMID:18717826
- NQO1 (NAD(P)H quinone dehydrogenase 1): susceptibility, IAGP PMID:11679176
- PYCARD (PYD and CARD domain containing): EXP from CTD PMID:16778195
- RASSF1 (Ras association domain family member 1): TAS PMID:12222680
- RB1 (RB transcriptional corepressor 1): IAGP from OMIM
- SMARCA4 (SWI/SNF related BAF chromatin remodeling complex subunit ATPase 4): EXP from CTD PMID:24658001
- TERT (telomerase reverse transcriptase): susceptibility, IAGP PMID:24761905
- TNF (tumor necrosis factor): severity, IEP PMID:8624296
- TNFSF10 (TNF superfamily member 10): IDA PMID:16313792
- TP53 (tumor protein p53): EXP from CTD PMID:17290066
- UGT1A1 (UDP glucuronosyltransferase family 1 member A1): EXP from CTD PMID:20946520
- WIF1 (Wnt inhibitory factor 1): IEP PMID:14517837

Further genes annotated to more specific terms (85):
- INSM1 (INSM transcriptional repressor 1)
- CREBBP (CREB binding lysine acetyltransferase)
- MYC (MYC proto-oncogene, bHLH transcription factor)
- KIT (KIT proto-oncogene, receptor tyrosine kinase)
- FGFR1 (fibroblast growth factor receptor 1)
- RUNX1T1 (RUNX1 partner transcriptional co-repressor 1)
- ITGB1 (integrin subunit beta 1)
- HBB (hemoglobin subunit beta)
- CSF3 (colony stimulating factor 3)
- CKB (creatine kinase B)
- APOA1 (apolipoprotein A1)
- E2F1 (E2F transcription factor 1)
- EP300 (EP300 lysine acetyltransferase)
- ACVR1B (activin A receptor type 1B)
- EGFR (epidermal growth factor receptor)
- ASCL1 (achaete-scute family bHLH transcription factor 1)
- ATRX (ATRX chromatin remodeler)
- CNTNAP2 (contactin associated protein 2)
- AXIN2 (axin 2)
- RARB (retinoic acid receptor beta)
- GRIK3 (glutamate ionotropic receptor kainate type subunit 3)
- BRCA2 (BRCA2 DNA repair associated)
- B2M (beta-2-microglobulin)
- LAMC2 (laminin subunit gamma 2)
- LYRM9 (LYR motif containing 9)
- CHRNA9 (cholinergic receptor nicotinic alpha 9 subunit)
- KIF21A (kinesin family member 21A)
- TRPA1 (transient receptor potential cation channel subfamily A member 1)
- DIP2C (DIP2 acetate--CoA ligase C (putative))
- KDM6A (lysine demethylase 6A)
- EEF2 (eukaryotic translation elongation factor 2)
- LAMA3 (laminin subunit alpha 3)
- NDRG1 (N-myc downstream regulated 1)
- FOXA1 (forkhead box A1)
- PLSCR4 (phospholipid scramblase 4)
- FAT1 (FAT atypical cadherin 1)
- BCLAF1 (BCL2 associated transcription factor 1)
- RASSF8 (Ras association domain family member 8)
- SKP2 (S-phase kinase associated protein 2)
- ZDBF2 (zinc finger DBF-type containing 2)
- CSF1R (colony stimulating factor 1 receptor)
- SOX2 (SRY-box transcription factor 2)
- SLIT2 (slit guidance ligand 2)
- GRP (gastrin releasing peptide)
- BCL2 (BCL2 apoptosis regulator)
- CDKN1B (cyclin dependent kinase inhibitor 1B)
- COL22A1 (collagen type XXII alpha 1 chain)
- CHRNA5 (cholinergic receptor nicotinic alpha 5 subunit)
- HSPA1B (heat shock protein family A (Hsp70) member 1B)
- CHRNB4 (cholinergic receptor nicotinic beta 4 subunit)
- ELAVL2 (ELAV like RNA binding protein 2)
- PBRM1 (polybromo 1)
- RAD52 (RAD52 DNA repair protein)
- KMT2A (lysine methyltransferase 2A)
- XPO5 (exportin 5)
- TP73 (tumor protein p73)
- TTR (transthyretin)
- CHRNA3 (cholinergic receptor nicotinic alpha 3 subunit)
- LAMB3 (laminin subunit beta 3)
- CDYL (chromodomain Y like)
- CHEK2 (checkpoint kinase 2)
- TMEM132D (transmembrane protein 132D)
- KRT14 (keratin 14)
- SATB2 (SATB homeobox 2)
- AVP (arginine vasopressin)
- ATM (ATM serine/threonine kinase)
- MTHFR (methylenetetrahydrofolate reductase)
- COL4A2 (collagen type IV alpha 2 chain)
- KHSRP (KH-type splicing regulatory protein)
- ID2 (inhibitor of DNA binding 2)
- PTEN (phosphatase and tensin homolog)
- MYCL (MYCL proto-oncogene, bHLH transcription factor)
- MAX (MYC associated transcriptional regulator X)
- GRM8 (glutamate metabotropic receptor 8)
- PIK3R1 (phosphoinositide-3-kinase regulatory subunit 1)
- PTK2 (protein tyrosine kinase 2)
- CYP24A1 (cytochrome P450 family 24 subfamily A member 1)
- RIMS2 (regulating synaptic membrane exocytosis 2)
- CCND1 (cyclin D1)
- ADCY1 (adenylate cyclase 1)
- KMT2D (lysine methyltransferase 2D)
- EPHA7 (EPH receptor A7)
- DNMT3B (DNA methyltransferase 3 beta)
- RICTOR (RPTOR independent companion of MTOR complex 2)
- APOC3 (apolipoprotein C3)
